Organism: Homo sapiens
Source: Harmonizome dataset GO Biological Process Annotations 2025
Set type: biological process
Association: gene-biological process associations from curated gene annotations
Measurement: association by literature curation

Genes (86):
- MMP8 (matrix metallopeptidase 8)
- CYBA (cytochrome b-245 alpha chain)
- FZD5 (frizzled class receptor 5)
- CLU (clusterin)
- AZU1 (azurocidin 1)
- OAS1 (2'-5'-oligoadenylate synthetase 1)
- PF4 (platelet factor 4)
- PPP1R9B (protein phosphatase 1 regulatory subunit 9B)
- ISL1 (ISL LIM homeobox 1)
- IL33 (interleukin 33)
- TNFRSF8 (TNF receptor superfamily member 8)
- TIRAP (TIR domain containing adaptor protein)
- FCGR2C (Fc gamma receptor IIc (gene/pseudogene))
- C1QTNF4 (C1q and TNF related 4)
- JAK2 (Janus kinase 2)
- DHX9 (DExH-box helicase 9)
- LGALS9 (galectin 9)
- IFNG (interferon gamma)
- CCL19 (C-C motif chemokine ligand 19)
- PYCARD (PYD and CARD domain containing)
- HSPB1 (heat shock protein family B (small) member 1)
- ARHGEF2 (Rho/Rac guanine nucleotide exchange factor 2)
- RIPK1 (receptor interacting serine/threonine kinase 1)
- PTPRC (protein tyrosine phosphatase receptor type C)
- HMGB1 (high mobility group box 1)
- THBS1 (thrombospondin 1)
- EPHB2 (EPH receptor B2)
- LILRA2 (leukocyte immunoglobulin like receptor A2)
- DDTL (D-dopachrome tautomerase like)
- TLR4 (toll like receptor 4)
- HLA-E (major histocompatibility complex, class I, E)
- IL1A (interleukin 1 alpha)
- BCL10 (BCL10 immune signaling adaptor)
- FCGR1A (Fc gamma receptor Ia)
- ORM1 (orosomucoid 1)
- IL17F (interleukin 17F)
- ARFGEF2 (ARF guanine nucleotide exchange factor 2)
- NOD2 (nucleotide binding oligomerization domain containing 2)
- S100A9 (S100 calcium binding protein A9)
- FRMD8 (FERM domain containing 8)
- ADAM17 (ADAM metallopeptidase domain 17)
- IL12B (interleukin 12B)
- SYK (spleen associated tyrosine kinase)
- SETD4 (SET domain containing 4)
- AGER (advanced glycosylation end-product specific receptor)
- LY96 (lymphocyte antigen 96)
- LBP (lipopolysaccharide binding protein)
- HAVCR2 (hepatitis A virus cellular receptor 2)
- IFIH1 (interferon induced with helicase C domain 1)
- OAS2 (2'-5'-oligoadenylate synthetase 2)
- PTPN11 (protein tyrosine phosphatase non-receptor type 11)
- ORM2 (orosomucoid 2)
- PSEN1 (presenilin 1)
- MAVS (mitochondrial antiviral signaling protein)
- TLR3 (toll like receptor 3)
- STAT3 (signal transducer and activator of transcription 3)
- TYROBP (transmembrane immune signaling adaptor TYROBP)
- TMEM106A (transmembrane protein 106A)
- CCR2 (C-C motif chemokine receptor 2)
- TLR1 (toll like receptor 1)
- FADD (Fas associated via death domain)
- IFNGR1 (interferon gamma receptor 1)
- APP (amyloid beta precursor protein)
- OAS3 (2'-5'-oligoadenylate synthetase 3)
- FCGR3B (Fc gamma receptor IIIb)
- PTPRJ (protein tyrosine phosphatase receptor type J)
- TLR2 (toll like receptor 2)
- FCGR2A (Fc gamma receptor IIa)
- CD86 (CD86 molecule)
- LPL (lipoprotein lipase)
- CLEC7A (C-type lectin domain containing 7A)
- TWIST1 (twist family bHLH transcription factor 1)
- LILRA5 (leukocyte immunoglobulin like receptor A5)
- ADAM8 (ADAM metallopeptidase domain 8)
- IL23A (interleukin 23 subunit alpha)
- RIGI (RNA sensor RIG-I)
- TGFB1 (transforming growth factor beta 1)
- CCL3 (C-C motif chemokine ligand 3)
- PLCG2 (phospholipase C gamma 2)
- FCGR2B (Fc gamma receptor IIb)
- SPHK2 (sphingosine kinase 2)
- CD2 (CD2 molecule)
- NDUFA2 (NADH:ubiquinone oxidoreductase subunit A2)
- WNT5A (Wnt family member 5A)
- IL6 (interleukin 6)
- TLR9 (toll like receptor 9)

Gene list: positive regulation of tumor necrosis factor superfamily cytokine production
Any process that activates or increases the frequency, rate or extent of tumor necrosis factor superfamily cytokine production. (Gene Ontology, GO_1903557)
Link: http://amigo.geneontology.org/amigo/term/GO:1903557
